Gene set: IFA38
Species: Saccharomyces cerevisiae
Database: YeastEnrichr library PPI Hubs BioGRID 2018
Set type: interaction partners of the named gene

Genes (132):
- ADP1 (putative ATP-dependent permease ADP1)
- AGP1 (amino acid transporter AGP1)
- ALG1 (chitobiosyldiphosphodolichol beta-1,4 mannosyltransferase)
- ALG11 (alpha-1,2-mannosyltransferase ALG11)
- ARC35 (Arc35p)
- ARE2 (sterol acyltransferase)
- ARP3 (actin-related protein 3)
- ARR3 (Arr3p)
- ATR2 (Atr2p)
- AVT3 (Avt3p)
- AVT4 (Avt4p)
- BAP3 (amino acid transporter BAP3)
- BFR1 (Bfr1p)
- BSD2 (Bsd2p)
- CAN1 (arginine permease CAN1)
- CDC3 (septin CDC3)
- CHS7 (Chs7p)
- COF1 (cofilin)
- COS3 (Cos3p)
- COS4 (Cos4p)
- COS5 (Cos5p)
- COS6 (Cos6p)
- COS8 (Cos8p)
- CPT1 (diacylglycerol cholinephosphotransferase)
- CRN1 (coronin)
- CSC1 (Csc1p)
- CSG2 (mannosylinositol phosphorylceramide synthase regulatory subunit)
- CTR1 (high-affinity Cu transporter CTR1)
- DHH1 (DExD/H-box ATP-dependent RNA helicase DHH1)
- ELO1 (fatty acid elongase ELO1)
- EMP24 (Emp24p)
- EMP46 (Emp46p)
- EMP47 (Emp47p)
- EMP70 (Emp70p)
- EPS1 (protein disulfide isomerase EPS1)
- EPT1 (bifunctional diacylglycerol cholinephosphotransferase/ethanolaminephosphotransferase)
- ERD1 (Erd1p)
- ERG25 (methylsterol monooxygenase)
- ERG3 (C-5 sterol desaturase)
- ERP5 (Erp5p)
- ERV41 (Erv41p)
- FET3 (ferroxidase FET3)
- FPS1 (Fps1p)
- FUN26 (nucleoside transmembrane transporter FUN26)
- GAP1 (amino acid permease GAP1)
- GAS3 (putative 1,3-beta-glucanosyltransferase)
- GAS4 (1,3-beta-glucanosyltransferase)
- GCD1 (translation initiation factor eIF2B subunit gamma)
- GCD2 (translation initiation factor eIF2B subunit delta)
- GCD6 (translation initiation factor eIF2B catalytic subunit epsilon)
- GCD7 (translation initiation factor eIF2B subunit beta)
- GCN3 (translation initiation factor eIF2B subunit alpha)
- GEX2 (glutathione exchanger)
- GIS2 (mRNA-binding translational activator GIS2)
- GNP1 (glutamine permease GNP1)
- GPI2 (phosphatidylinositol N-acetylglucosaminyltransferase)
- GPI8 (GPI-anchor transamidase)
- GSF2 (Gsf2p)
- GUP2 (putative O-acyltransferase)
- HHT1 (histone H3)
- HHT2 (histone H3)
- HIP1 (histidine permease)
- HMG1 (hydroxymethylglutaryl-CoA reductase (NADPH) HMG1)
- HMO1 (Hmo1p)
- HXT11 (hexose transporter HXT11)
- HXT8 (hexose transporter HXT8)
- HXT9 (hexose transporter HXT9)
- KIN4 (putative serine/threonine protein kinase KIN4)
- KSP1 (putative serine/threonine protein kinase KSP1)
- KTD1 (DUP240 family protein)
- LAC1 (sphingosine N-acyltransferase LAC1)
- MAL31 (maltose permease)
- MCD4 (mannose-ethanolamine phosphotransferase MCD4)
- MCH1 (Mch1p)
- MMP1 (S-methylmethionine permease MMP1)
- MTC1 (DUF5427 domain-containing protein MTC1)
- NSG1 (Nsg1p)
- OLE1 (stearoyl-CoA 9-desaturase)
- OPT2 (Opt2p)
- PAT1 (deadenylation-dependent mRNA-decapping factor PAT1)
- PDR18 (ATP-binding cassette multidrug transporter PDR18)
- PHO84 (phosphate transporter PHO84)
- PHO91 (Pho91p)
- PHS1 (enoyl-CoA hydratase PHS1)
- PMA1 (H(+)-exporting P2-type ATPase PMA1)
- PMP1 (proteolipid ATPase)
- PMP2 (proteolipid ATPase)
- PMT2 (dolichyl-phosphate-mannose-protein mannosyltransferase PMT2)
- PMT7 (putative dolichyl-phosphate-mannose--protein mannosyltransferase)
- POM33 (nucleoporin POM33)
- POR1 (porin POR1)
- PRM1 (pheromone-regulated protein PRM1)
- PUF3 (mRNA-binding protein PUF3)
- QDR1 (multidrug transporter)
- RPN11 (proteasome regulatory particle lid subunit RPN11)
- SAC1 (phosphatidylinositol-3-phosphatase SAC1)
- SAM3 (bifunctional polyamine/amino acid permease SAM3)
- SEC11 (signal peptidase complex catalytic subunit SEC11)
- SEC61 (translocon subunit SEC61)
- SEC72 (Sec63 complex subunit SEC72)
- SGE1 (Sge1p)
- SLM1 (phosphatidylinositol 4,5-bisphosphate-binding protein)
- SPC1 (signal peptidase complex subunit SPC1)
- SSA1 (Hsp70 family ATPase SSA1)
- SSH1 (Ssh1p)
- SUR2 (sphingosine hydroxylase)
- SWP1 (dolichyl-diphosphooligosaccharide-protein glycotransferase)
- THI73 (Thi73p)
- TLG1 (Tlg1p)
- TNA1 (Tna1p)
- TPO1 (polyamine transporter TPO1)
- TPO3 (spermine transporter)
- TSC13 (trans-2-enoyl-CoA reductase (NADPH) TSC13)
- UBP3 (mRNA-binding ubiquitin-specific protease UBP3)
- UGA4 (Uga4p)
- UIP3 (DUP240 family protein UIP3)
- VBA2 (Vba2p)
- VMA16 (H(+)-transporting V0 sector ATPase subunit c'')
- VPS73 (putative sugar transporter)
- VTH2 (signal sequence-binding protein)
- WBP1 (dolichyl-diphosphooligosaccharide-protein glycotransferase)
- YCX1 (Ycx1p)
- YEL1 (Arf family guanine nucleotide exchange factor YEL1)
- YHL042W (uncharacterized protein)
- YHR140W (uncharacterized protein)
- YIP1 (transporter YIP1)
- YJR015W (uncharacterized protein)
- YPC1 (phytoceramidase)
- YPL264C (uncharacterized protein)
- YPR003C (uncharacterized protein)
- YRA1 (RNA-binding protein YRA1)
- YRO2 (Yro2p)
